ZNF433 (zinc finger protein 433)
Homo sapiens, GTRD 20.06

Method: at least one ChIP-seq meta-cluster of the factor in the promoter, -1000 to +100 bp from the transcription start site

Bound genes (86):
- C6orf141 (chromosome 6 open reading frame 141)
- STX4 (syntaxin 4)
- ENSG00000265883
- NLE1 (notchless homolog 1)
- AC135050.5
- SLC6A1 (solute carrier family 6 member 1)
- TRIM15 (tripartite motif containing 15)
- NUCB1-AS1 (NUCB1 antisense RNA 1)
- GIT2 (GIT ArfGAP 2)
- ENSG00000254929
- ASS1P5 (argininosuccinate synthetase 1 pseudogene 5)
- SH2B3 (SH2B adaptor protein 3)
- LUZP1 (leucine zipper protein 1)
- ENSG00000273988
- TTC1 (tetratricopeptide repeat domain 1)
- RRN3P1 (RRN3 pseudogene 1)
- OR1X5P (olfactory receptor family 1 subfamily X member 5 pseudogene)
- GALNTL5 (polypeptide N-acetylgalactosaminyltransferase like 5)
- RNU6-166P (RNA, U6 small nuclear 166, pseudogene)
- LINC01641 (long independently transcribed non-coding RNA 1641)
- HEBP2 (heme binding protein 2)
- COPS3 (COP9 signalosome subunit 3)
- MTFMT (mitochondrial methionyl-tRNA formyltransferase)
- AC025277.1
- RPL32P27 (ribosomal protein L32 pseudogene 27)
- DHTKD1 (dehydrogenase E1 and transketolase domain containing 1)
- FMN2 (formin 2)
- MTO1 (mitochondrial tRNA translation optimization 1)
- AP1S3 (adaptor related protein complex 1 subunit sigma 3)
- RPS20P17 (ribosomal protein S20 pseudogene 17)
- CWC25 (CWC25 spliceosome associated protein)
- EXOSC2 (exosome component 2)
- LINC01235 (long independently transcribed non-coding RNA 1235)
- ACER3 (alkaline ceramidase 3)
- Y_RNA
- FRMD7 (FERM domain containing 7)
- COQ10A (coenzyme Q10A)
- TNFRSF12A (TNF receptor superfamily member 12A)
- FABP5P3 (fatty acid binding protein 5 pseudogene 3)
- RPL36 (ribosomal protein L36)
- GLG1 (golgi glycoprotein 1)
- RORA (RAR related orphan receptor A)
- ENSG00000267321
- ENSG00000258482
- ALDOA (aldolase, fructose-bisphosphate A)
- WNT8A (Wnt family member 8A)
- ENSG00000261332
- KAT8 (lysine acetyltransferase 8)
- SDC4 (syndecan 4)
- ENSG00000235819
- ENSG00000279220
- QSER1 (glutamine and serine rich 1)
- ZNF675 (zinc finger protein 675)
- NOL6 (nucleolar protein 6)
- GXYLT2 (glucoside xylosyltransferase 2)
- CROCCP3 (CROCC pseudogene 3)
- RN7SL93P (RNA, 7SL, cytoplasmic 93, pseudogene)
- RND1 (Rho family GTPase 1)
- AC135457.1
- FES (FES proto-oncogene, tyrosine kinase)
- AC005393.1
- FCHO2 (FCH and mu domain containing endocytic adaptor 2)
- AL022334.2
- MTND1P14 (MT-ND1 pseudogene 14)
- ENSG00000280202
- MED21 (mediator complex subunit 21)
- TMEM98 (transmembrane protein 98)
- DRC2 (dynein regulatory complex subunit 2)
- HAPLN2 (hyaluronan and proteoglycan link protein 2)
- AC138904.3
- ENSG00000271900
- SYCE2 (synaptonemal complex central element protein 2)
- TNFRSF10B (TNF receptor superfamily member 10b)
- AC103925.1
- BORCS6 (BLOC-1 related complex subunit 6)
- CYP1B1-AS1 (CYP1B1 antisense RNA 1)
- SPATS2L (spermatogenesis associated serine rich 2 like)
- RNU6-1003P (RNA, U6 small nuclear 1003, pseudogene)
- DAGLB (diacylglycerol lipase beta)
- AURKB (aurora kinase B)
- TTLL13 (tubulin tyrosine ligase like 13)
- AL078604.2
- BBLNP1 (BBLN pseudogene 1)
- Metazoa_SRP
- LOC124903956 (uncharacterized LOC124903956)
- ANGPTL6 (angiopoietin like 6)
